# taurine transmembrane transport

Organism: Canis lupus familiaris
Source: Gene Ontology annotations
Aspect: biological process
Evidence codes: IBA biological aspect of ancestor; IEA electronic annotation

The directed movement of taurine into, out of or within a cell, or between cells, by means of some agent such as a transporter or pore.

Genes annotated directly (3):
- LRRC8D (leucine rich repeat containing 8 VRAC subunit D): involved in, IEA
- SLC6A11 (solute carrier family 6 member 11): involved in, IEA
- SLC6A6 (solute carrier family 6 member 6): involved in, IBA; IEA

Identifier: GO:0015734
Parent terms: is a alkanesulfonate transmembrane transport; is a nitrogen compound transport
